Human cyclovirus replication-associated protein
Homo sapiens, Enrichr library Virus-Host PPI P-HIPSTer 2020

Set type: human proteins that interact, or are predicted to interact, with a virus or viral protein
Resource: http://phipster.org/

Genes (38):
APP, B2M, BRCA1, CDK2, CSNK2A1, DYNLL1, EGFR, ELAVL1, EZR, FN1, GRB2, HSPA5, MSN, NPM1, PFAS, PKM, RAD23B, RUVBL1, SFN, SQSTM1, SRC, STAT1, STAT3, SUMO1, SUMO2,
TAP2, TARS1, TRIM28, UBC, UBD, VCAM1, VCP, YWHAB, YWHAE, YWHAG, YWHAH, YWHAQ, YWHAZ
